Organism: Xenopus laevis
Source: Xenbase phenotype annotations

Genes whose perturbation gives this phenotype (3):
- camsap3.L (calmodulin regulated spectrin associated protein family member 3 L homeolog): morpholino injection PMID:32482850
- cfap298.L (cilia and flagella associated protein 298 L homeolog): morpholino injection PMID:26904945; CRISPR PMID:26904945
- cfap298.S (cilia and flagella associated protein 298 S homeolog): morpholino injection PMID:26904945; CRISPR PMID:26904945

Phenotype: abnormal establishment of epithelial cell polarity
Abnormal establishment of epithelial cell polarity.
Identifier: XPO:0131713
